Set: Cerebral palsy mixed
Species: Homo sapiens
Database: Enrichr library Rare Diseases AutoRIF ARCHS4 Predictions
Set type: genes associated with a disease
Resource: https://amp.pharm.mssm.edu/geneshot/

Genes (200):
ABCD1, ABHD12, ABR, ACP2, ACP5, ACSL1, ADA2, ADGRE2, ADORA2A, AGAP3, AMPD3, AP5B1, APLP2, APOBR, APOE, ARAP1, ARHGAP31, ARHGEF10L, ARHGEF11, ARHGEF2, ARL8A, ARRB2, ATP6V1B2, ATXN7L3, B4GALT5,
BCL3, C1QA, C1QC, C3AR1, C5AR1, CALM3, CAMKK2, CAPG, CCR1, CCR5, CCRL2, CD14, CD163, CD68, CEBPB, CH507-9B2.1, CHMP4B, CHST15, CLCN7, CMKLR1, CREG1, CSF1R, CTSB, CTSD, CTSL,
CTSS, CTSZ, CXCL16, CXCL3, CYBB, CYP27A1, DAGLA, DENND5A, DLG4, DNAJB2, DNAJC5, EHD1, EMILIN2, EPB41L3, FCER1G, FCGRT, FLVCR2, FOLR2, FOSL2, FOXO4, FPR3, FTH1, FTL, FUCA1, GAA,
GAS7, GM2A, GNAI2, GPR84, GRAMD1A, GRINA, GRN, HCK, HEXB, HK3, HMOX1, ICAM1, IER3, IFI30, IFNGR2, IGF2R, IL10RA, IL1B, IL1RN, IQSEC1, IRAK2, ITGAM, ITGAX, ITPK1, KIAA0513,
KIAA0930, LAMP1, LGMN, LHFPL2, LILRA6, LILRB2, LILRB3, LILRB4, LILRB5, MAN2B1, METRNL, MGAT1, MINK1, MMP19, MMP9, MPEG1, MSC, MYO9B, NCF2, NCS1, NFKB2, NINJ1, NOD2, NPL, NUCB1,
OGFR, OGFRL1, OSCAR, PDE4A, PFKFB3, PI4K2A, PIK3R5, PILRA, PIP5K1C, PKD2L1, PLA2G7, PLAUR, PLD3, PLEKHM2, PLEKHO2, PNPLA6, PPP1R9B, PPP3R1, PRKCD, PSAP, RAB20, RAB35, RAB5C, RAB7B, RAPGEF1,
RGL1, RNASE1, RNF19B, RXRA, SBNO2, SEMA6B, SIGLEC1, SIGLEC9, SIRPA, SLC15A3, SLC2A6, SLC36A1, SLC43A2, SOCS3, SOD2, SPHK1, SPI1, SQOR, SRC, STAB1, STK40, STX11, TCIRG1, TFE3, THEMIS2,
TLR2, TLR4, TLR8, TMEM127, TMEM63B, TNFAIP2, TNFRSF1B, TNIP1, TOLLIP, TOM1, TPP1, TRAF1, TREM2, TRPM2, TTYH3, TYMP, TYROBP, UNC93B1, USF2, USP12, VASP, VSIG4, WBP2, ZC3H12A, ZNF710
